naringenin chalcone
Homo sapiens, DSigDB

Evidence: PubChem bioassay activity

Targets (2):
- CYP3A4 (cytochrome P450 family 3 subfamily A member 4): Potency 7.9433 uM
- GFER (growth factor, augmenter of liver regeneration)
